NEURODEGENERATION WITH DEVELOPMENTAL DELAY, EARLY RESPIRATORY FAILURE, MYOCLONIC SEIZURES, AND BRAIN ABNORMALITIES
Rattus norvegicus, Rat Genome Database disease ontology annotations

This disease is a severe autosomal recessive disorder characterized by onset of symptoms in infancy. Patients present with respiratory failure and require intubation soon after birth. Patients who survive show severe global developmental delay, refractory myoclonic seizures, hyperkinetic movements with exaggerated startle response, and microcephaly with dysmorphic features.

Identifier: DOID:9009077
Synonyms: NDDRSB
Parent terms: is a respiratory failure; is a neurodegenerative disease; is a epilepsy; is a Myoclonic Epilepsies; is a Developmental Disabilities
Evidence codes: ISO sequence orthology

Genes annotated directly (1):
- Med11 (mediator complex subunit 11): ISO from OMIM; ISO from ClinVar PMID:25741868
